# phosphatidylinositol-4,5-bisphosphate binding

Organism: Macaca mulatta
Source: Gene Ontology annotations
Aspect: molecular function
Evidence codes: IBA biological aspect of ancestor; IEA electronic annotation; ISS sequence or structural similarity

Binding to phosphatidylinositol-4,5-bisphosphate, a derivative of phosphatidylinositol in which the inositol ring is phosphorylated at the 4' and 5' positions.

Genes annotated directly (5):
- GRAMD2A (GRAM domain containing 2A): enables, IEA; IBA
- KCNJ2 (potassium inwardly rectifying channel subfamily J member 2): enables, IEA; ISS
- GSDMD (gasdermin D): enables, IEA; IBA
- DEFB4 (b-defensin2-like): enables, ISS
- MYO1B (myosin IB): enables, ISS

Genes annotated directly: enables, IEA (41):
SNX18, ALOX15, SDCBP2, JPH2, KRIT1, PFN1, CGAS, TWF1, KCNQ1, TLR9, KCNJ1, PLA2G4E, HIP1R, PHLDA3, DNM2, GSDME, PLCB1, FCHO2, MTSS2, RAB35, FZD7, RS1, SYT5, RAG2, MYO1G,
SDCBP, PLCZ1, ACTN2, AMER1, ANXA2, TULP1, DNM1, EXOC7, LDLRAP1, SYT9, COMMD1, SNX20, SNX21, AMER2, PLCD1, MARK1

Genes annotated directly: enables, IBA (16):
- LOC695267 (supervillin)
- FLII (FLII actin remodeling protein)
- CAPG (capping actin protein, gelsolin like)
- FRMPD4 (FERM and PDZ domain containing 4)
- LOC703257
- PICALM (phosphatidylinositol binding clathrin assembly protein)
- FCHSD1 (FCH and double SH3 domains 1)
- VILL (villin like)
- GSDMA (gasdermin A)
- EXOC1 (exocyst complex component 1)
- SCIN (scinderin)
- FCHSD2 (FCH and double SH3 domains 2)
- GSDMC (gasdermin C)
- AVIL (advillin)
- SNAP91 (synaptosome associated protein 91)
- GSN (gelsolin)

Genes annotated directly: enables, IBA; IEA (4):
- MAPKAP1 (MAPK associated protein 1)
- PLEKHA4 (pleckstrin homology domain containing A4)
- SESTD1 (SEC14 and spectrin domain containing 1)
- VIL1 (villin 1)

Identifier: GO:0005546
Synonyms: 1-phosphatidyl-1D-myo-inositol 4,5-bisphosphate binding; phosphatidylinositol 4,5-bisphosphate binding; PtdIns(4,5)P2 binding
Parent terms: is a phosphatidylinositol phosphate binding; is a phosphatidylinositol bisphosphate binding
